# decreased cellular glycerol level during cellular response to salt stress

Organism: Schizosaccharomyces pombe
Source: PomBase single-locus phenotype annotations

A cell phenotype observed in the vegetative growth phase of the life cycle in which the amount of glycerol measured in a cell during a cellular response to salt stress is lower than normal.

Genes whose perturbation gives this phenotype (2):
- gpd1 (glycerol-3-phosphate dehydrogenase Gpd1): gpd1delta (deletion, Substance quantification) PMID:8825100; gpd1delta (deletion, Substance quantification) PMID:8704325
- wis1 (mitogen-activated protein kinase kinase Wis1): wis1delta (deletion, Substance quantification) PMID:7498541

Identifier: FYPO:0002813
Synonyms: decreased cellular glycerol level during cellular response to salt stress during vegetative growth; reduced cellular glycerol level during cellular response to salt stress
Parent terms: is a decreased cellular glycerol level
